Organism: Mus musculus
Source: MSigDB 2026.2.Mm, Mammalian Phenotype Ontology

Members (5):
Fgfr2, Hoxa10, Nkx3-1, Sfrp1, Trp63

Gene list: MP_ABNORMAL_PROSTATE_GLAND_BRANCHING_MORPHOGENESIS
anomaly of the prostatic bud to repeatedly divide into lobules during development of the prostate gland
Exact source: MP:0009736
